Organism: Homo sapiens
Source: Harmonizome dataset TargetScan Predicted Conserved microRNA Targets
Set type: microRNA
Association: target gene-microRNA associations predicted using conserved miRNA seed sequences
Measurement: association by computational motif search

Genes (1262):
CD28, AQP11, EPHA7, FZD10, HELZ, CBX2, YRDC, ZNF622, KIF21A, PRDM4, SMAD7, ASH1L, PIP4P2, GALNT13, FGF2, TENM2, STK33, TMC7, KIF23, ZBTB34, CCNE1, RPS6KA6, PLAG1, RBM6, SIRT4,
SLC20A2, RSPO3, PEX13, TMEM100, ATXN2, WNT3A, ATXN7L2, SYDE2, N4BP1, USP25, BTAF1, RS1, DMTF1, PHKA1, CFAP45, SLC11A2, PTH, SYT10, LSM11, ZMYM2, RIC1, MGAT4A, MOB4, SEL1L3, KDSR,
CAPZA2, POLR3F, GLT1D1, HSPE1-MOB4, DCLK1, ARHGAP20, TMEM74B, OMG, LAMP2, UBR3, KCNK10, NLRX1, VEGFA, EMC4, KLHDC8B, CDK17, NAPG, ZNF691, SMURF1, C1orf21, C12orf76, KATNAL1, SLC35G1, SON, SEPTIN2,
WIPI2, LINC01565, TNFSF13B, CDC37L1, NHLRC2, OSCP1, CHEK1, UBE4B, CD2AP, FUBP1, SIPA1L2, RIMKLB, CDCA4, SALL1, PSMD7, SLC13A3, DYNC1LI2, RECK, RREB1, RASGEF1B, P3H2, XPO7, CACUL1, ZBTB39, NISCH,
SLC2A14, PPP1R11, AKT3, RUNDC3B, RAB9B, YTHDC1, RBM12, MBNL2, ST8SIA3, TVP23C, SGK1, PLEKHA5, DESI1, MED26, SLC2A3, CLDN12, ATP7A, SKIL, GPR63, LRRK1, KCNN4, CBX4, DCAF8, ZHX3, STOX2,
PIK3R1, EYA1, MYLK, CLCN4, PLSCR4, IRAK2, TRIM35, WEE1, PTPRR, MEOX2, GSTCD, SRPRA, STYX, VPS33B, ZNF449, KIF5A, PRRC2C, MYO5A, CPEB3, CPEB2, WNT4, FERMT2, ETFRF1, WNK3, ISLR,
ARPP19, UBQLNL, ZNRF2, PISD, AKAP11, GHR, NOS1, SOBP, COL12A1, ODAPH, FAM81A, MAP2K1, ACTR2, PCDH9, YOD1, DYRK1B, ALOX12, GLS2, TLE4, MTMR3, SNRK, SOCS6, FBXO21, NDP, LARGE2,
MYB, PHF19, PRKAR2A, SYT3, SYT4, MKNK1, LRP2, HSPG2, TBPL1, ALAD, CDC42SE2, HTR4, SETD1B, SETD3, CDK5R1, FBXW7, PLPP1, EML6, RAF1, GOLGA1, E2F3, BTRC, ESRP2, MIGA1, WBP11,
MINDY2, DDX3Y, KIF5C, NEBL, CNNM2, CC2D1B, TMEM255A, HSPA4L, YWHAH, RBM24, SLC4A4, DCTN5, C2orf42, RNF125, CYP26B1, RARB, STK38L, RSBN1, B4GALT1, FNIP2, IHH, TARBP2, PIP4P1, PAFAH1B2, CBFA2T3,
FGF18, MYRIP, FAT4, ELMOD1, PCGF5, TRAM1, IKBKB, E2F7, RBBP6, FNTA, MOB3B, PPM1A, SPAG7, PDIK1L, DDX3X, ANO3, TSPYL2, ARL3, FASN, PWWP2B, PDCD11, IPO7, PAQR3, MIPOL1, UBTD2,
ZC2HC1A, SESN1, MAFK, PLXNA4, BDNF, SLC39A10, TCAIM, GFAP, ATXN7L1, SCOC, LURAP1, ATP13A3, TBP, GNAI3, PLEKHA1, GAREM1, USP3, HOXA10, COBLL1, TRABD2B, USP15, SNCG, DENND4A, PLRG1, SYPL1,
TFAP2D, ZNF362, PAG1, SNX16, GRM7, PFKFB4, ELK4, ESPN, HMGA1, ASNSD1, MYT1L, VPS4A, TRIP11, TBC1D9, USP42, COL24A1, SMIM13, FAM91A1, LRP6, PCDH17, SKI, AMOTL1, SALL4, TM7SF3, SPTBN2,
SLC7A2, CASK, HIGD1A, SPEN, ETNK1, HECTD4, RAB9A, ZCCHC3, AGK, STXBP3, COP1, SLC12A2, RBMS1, CEP85L, ARL2, IL15, DNAJB4, CASR, STRADB, SUCO, SCN8A, SYNDIG1, ARPP21, ADAMTSL3, LITAF,
PTPRD, CCNT2, SLC9A8, SEMA3A, NYNRIN, PNPLA6, LMTK1, GRAMD2B, DPY19L4, YAP1, NOTCH2, PABIR2, PPP6C, TMEM33, ZNRF3, SWAP70, PTPN3, PAPPA, LRIG1, OTOGL, EIF3A, NSG1, EN2, RNF138, LATS2,
GCC2, BCL7A, RIPOR2, KALRN, TGFBR3, RAD23B, SVEP1, LRP1B, SLC9A6, SERBP1, KL, PTCH1, AMER1, NAPEPLD, USP19, RELN, AEBP2, HAPSTR1, SEH1L, GNA12, BPIFA1, BAG5, UBE4A, MAP3K21, DCAF10,
SH3GL2, CHD6, WWC1, RPS6KA3, TLK1, CHAC1, PNISR, RAP2C, SEMA6D, RNF217, TSPAN5, PDCD6IP, PANK1, SIDT2, PDK4, PHC3, SPTLC1, AGPAT3, SYS1, RASSF8, ENAH, CUL2, CERT1, HOXC8, TAB3,
C1QL3, SEMA3D, GABARAPL1, SLC41A2, PHACTR2, UBE2J1, COPS2, CSRNP1, SSR1, PCMT1, ACOX1, KPNA3, GOLT1B, KCTD8, EGLN1, PYM1, CRIM1, ZBTB44, ZBTB46, PPFIA2, AKAP12, FLT3, ZDHHC14, VEGFD, ZSWIM3,
TVP23B, EXOC3L2, ASPNAT, TUBA1A, ZNF654, AXIN2, UBE2Q1, EVI5, HEPHL1, ATG14, CD163, SOX6, CARM1, CAPN6, EIF4B, ITGA2, UNC5B, ADGRL2, CHP1, JARID2, ENTPD7, DLL1, ACVR2B, LRIG2, KCTD1,
FNDC3B, SCAI, PLPP3, CYLD, RNF213, RCOR3, EIF2B5, COG5, MYLK4, PTHLH, AP2A1, HTR2A, ANKRD13B, LRRFIP2, ARHGEF9, STARD13, GATAD2B, CDC27, FGF9, DCP1A, G2E3, NAA15, RNF41, BTLA, GLUD1,
MN1, ADAMTS5, CHORDC1, ANKIB1, PPIL4, GPATCH8, ACSL4, KRTAP11-1, YWHAQ, GPN1, LRRN3, MAP3K13, GRB10, EPB41L4B, BFAR, G0S2, AGO4, FZD6, CDC23, CLCN5, IRS1, ANKRD34C, SLC30A4, CDC42, NUP50,
TNRC6B, ZBTB9, ZCCHC2, PPM1D, RNF183, CCND1, UBN2, GGA3, CHIC1, PCBP4, RFLNB, CMC4, SCAF11, ZNF367, KANK1, FGF7, SEMA5B, MOCS1, HCN1, ATP2B3, MON1B, CCDC88C, AMOT, ADORA2A, SRPK1,
AHCYL2, SOS2, TRAK1, ZNF275, TTC14, TMCC1, FOXO1, SLC24A1, ARMCX2, DSEL, GALNT7, EYA4, DCUN1D4, MARCHF5, LMAN2L, TRANK1, PTPRM, SH2D2A, STX17, IGF2R, PDK3, FKBP1A, DENND2C, PABIR1, FCHSD1,
FCHSD2, IST1, LRRC15, UBL3, GALNT1, SINHCAF, VAMP1, SUZ12, SPOCK3, IDH3A, KCNAB1, CCDC178, PCDHAC2, PCDHAC1, MAP3K20, PCDHA10, PCDHA11, PCDHA12, PCDHA13, ABL2, RORA, ZKSCAN1, DYRK2, PRPS2, BORCS6,
EDA, PCDHA2, PCDHA3, PCDHA1, PCDHA6, PCDHA7, PCDHA4, PCDHA5, PCDHA8, PCDHA9, POP4, WWP1, CRKL, TAF7L, KPNA4, SYTL2, M6PR, DZIP1, PLA2G15, FAM110C, CD69, IRS2, SELENOI, HECTD1, NCOR2,
ZBTB43, BACE1, MNT, TRIM36, RTL3, NXPE3, TMEM41B, SLC1A2, SUMO3, FAM135A, SNX33, CNTNAP1, CMPK1, GORASP2, SLC35B2, WSB1, ZNF518B, ATP1B4, ZBTB41, RTN4, GAN, ZMAT3, RAB11FIP2, PRSS12, KDR,
WAPL, ESRP1, KCNK15, CDC14B, NRG1, DENND6A, ABCF1, PID1, CHRNE, UNC80, PHIP, BMPR1A, RIF1, UBXN10, ZNF423, ZC3H6, NUP210, NAA25, COPS7B, PRKG1, TLCD2, IL10RA, SETD6, SMURF2, HAS2,
PAX7, ATG9A, PLAGL1, CNIH3, SIAH1, POM121, C8orf58, PURA, CCDC28A, SLC25A22, CHD2, GABPA, SFXN1, UNC13A, CD164, POM121C, MYBL1, ARL5B, PI4K2B, CREBZF, RAB3D, ARHGAP42, SMAD5, INSR, RASSF5,
TACC1, LCA5, CSDE1, ANLN, CCDC126, TRIM37, GTF2H5, TPPP3, RICTOR, PCM1, VPS26C, TLL1, RNF111, IPPK, SYNRG, TCF3, ZBTB33, ESRRA, TTL, HNRNPA2B1, FAM133B, RAD9A, KBTBD2, DCAF5, NBR1,
ANGEL1, CHD7, PNRC2, VAMP8, MARCHF4, LAMC1, KATNB1, WDR82, MTFR1L, CAMSAP1, VTI1A, C11orf68, PIP4K2C, HMBOX1, HMGA2, DRP2, CSMD1, SORT1, EDAR, SCN4B, TGIF2, MYADM, WNT7A, SHOC2, OCRL,
TASP1, AK4, JPH1, PLXNA2, FSD1, LCORL, C1orf226, QKI, NXPH1, MAMSTR, MBD1, ATF7IP2, PRPF38A, SPRYD3, BCL2L2, SLITRK6, CDC25B, CNOT6L, THUMPD1, PEX5, FOSL1, ISOC1, ARHGAP5, PRR11, PPM1H,
ZFHX4, PAM, FRYL, HOXA3, MAP4, DRD1, LHFPL4, PMM1, RAB40B, KIAA1549, GRK2, PDCD4, IRF2BP1, CDC25A, NFRKB, PBX3, SFXN3, GLCE, PDIA6, SYNJ1, WASL, TAF15, CXCL10, BAG4, PARD6B,
FGFR1, VAMP7, SLC25A43, DOLPP1, STXBP1, ZYX, SRP72, ITGA10, TEX19, TMEM135, CTNNBIP1, RASL12, PIEZO1, KRTAP4-4, PPT2, ANKRD34A, ELMO2, ADAMTS1, CAMKV, ZDHHC22, ADNP2, COPS7A, STK38, DNAJA2, MAPRE1,
ZNF436, PPP2R5C, KCNQ5, SMPD1, ACVR2A, PLXNB1, PRKAB2, DIXDC1, ESRRG, SOX5, RANBP3, BHLHE41, LY6E, RIC8A, TMEM250, TMEM121B, SNX13, ABCG4, PARM1, SLC6A4, MLH3, RAB43, CLDN2, IRF4, PHLPP2,
CDC42EP2, HNRNPA1, AMMECR1, KBTBD4, STIM1, CSRNP2, FAM199X, C5orf63, FHIP2A, SHROOM3, HOXC11, HDGF, ABTB2, UBFD1, TMEM87B, BSDC1, CCNYL1, DLL4, TNFAIP1, ARHGAP35, TMEM245, NFE2L1, ARHGDIA, PPP2R1A, EIF4E,
FBXO17, AGAP3, DENND1B, MIDEAS, DCAF7, RUNX1T1, SCN3A, TIMM10B, OTX1, ENTREP3, MYO1C, NF1, LIPE, KCNC4, MIB1, CAPRIN1, NFATC3, DNAL1, LAMTOR3, ACSL1, SLC4A7, FAM219A, WDR47, ADGRA2, SMYD4,
SLC24A3, IRF2BPL, USP31, ZNF532, PPP6R2, EZH1, MMP24, ELL, OTUD4, SAMD4A, PDPR, RBM20, SPRED1, NRARP, TMEM154, AP1S3, EGLN2, AMIGO3, SLC43A1, NR2C2, SMAP2, CARD10, PLCD1, HPSE2, TBC1D2B,
MMD, PIK3C2A, SLC5A3, RPRD2, ADAMTS18, ZNF697, KSR1, FYRD1, KHNYN, NRP2, EPHA1, NOL4L, XPR1, GIT1, DCUN1D5, CCN4, CRTC3, PUF60, MAK, ASB7, PIM1, NCKIPSD, CTDSPL, MSL1, MAP3K4,
NKD1, GPR153, TMEM248, ARFGAP2, TRIM66, HTRA2, RUBCN, SUPT16H, TXNIP, CDCA7L, TMEM87A, MTMR4, PODXL, C2orf72, USP9X, CAB39, SMYD5, TBC1D20, KIF1C, ZC3H11A, SLC22A17, VAT1, STX1A, CDV3, PDAP1,
OGT, ARMH3, CPD, GPAT4, IL2RB, SNX1, SYDE1, SPSB4, HPCAL4, CCND3, ZNF831, ADGRL1, CALU, KIF3B, EMX1, SOWAHC, BAIAP2, VPS37C, LCOR, SEPTIN11, CREBRF, FRY, MAPK1IP1L, CNKSR2, RAB8B,
PAFAH1B1, KIF1B, LUZP1, CYB561A3, FBXO27, DLST, HOXC13, RAPGEF2, PHF20, FGF1, RELT, GATAD2A, PURB, DDX54, ERLIN2, SLC39A9, KMT2C, NUAK1, AHNAK2, MAP1A, SOS1, BPTF, RASSF2, SNTB2, CCNJL,
GPR88, CCND2, BTG2, DNAJC16, EXTL3, DMTN, ARHGAP32, RNF43, CX3CL1, RAB4B, RHOBTB2, BAZ2A, NAV1, SLC4A8, BCR, ISY1-RAB43, REXO1, ABI2, IGF1, FBXL20, FZD4, PLEKHH1, MED1, SFTPB, CCDC85C,
ASPH, SCMH1, POU2F1, USP2, ANKS1A, KLC2, CLUH, EXOC5, ZNF609, CNIH2, FBXO10, TFAP4, NLGN1, NECTIN1, TMEM178B, LMOD1, ACTR1A, KCNJ11, DEF8, MAP3K9, TSC22D3, CNN1, APLN, ERG28, LDOC1,
CRACR2B, ATP2B2, MAP7, DIAPH1, SMAD3, UBAP1, PHLDA3, WNT5B, TXLNG, EPB41L1, AFF4, USP12, PPIH, DHDDS, NFS1, MINK1, PTPRJ, IGF1R, HR, RNF144B, TEAD1, A1CF, NCS1, VMA21, STXBP5,
TBL1XR1, SLC35A4, ALX4, PTCH2, USP14, HIPK2, TFCP2L1, RETREG2, U2SURP, BCL9L, ADGRB1, CLOCK, PIM3, PI4KB, RIMS3, CREB5, TOMM20, BACH2, ATG13, UQCC1, RGMA, ZFHX3, TXN2, GRIN1, IPO9,
ELL2, PRKCD, SIDT1, TYRO3, PPP1R3F, ETV1, CACNB1, PAK2, CRAMP1, GABRE, VAPB, LYPLA2, FURIN, CDS2, PPM1E, RBMS3, CALM1, IP6K1, LIMS1, TNFSF9, CDK12, SBNO1, PPFIA3, SHROOM4, PSKH1,
PEDS1-UBE2V1, FADS6, EFNB2, RAPGEFL1, SENP5, UBE2V1, TFEC, GRK3, XPO4, CTIF, SESTD1, SH3BGRL2, WSCD1, PAK5, LIN28A, CHD9, DICER1, ATXN7L3, SIX4, GIGYF1, GSE1, PSME3, PELI2, RAPGEF1, INSYN2A,
FBXO33, ATXN1L, WDTC1, PKDCC, FKBP5, SLC7A1, NUFIP2, UHMK1, HMGXB4, ZER1, ATP6V1B2, UNG, ARL10, TRIP10, CASZ1, SLC36A1, CCDC6, SPRY4, RAB11FIP5, RNF24, CASKIN1, KLHL18, GNA13, DHTKD1, AREL1,
CEP68, KY, KLHL15, NPAS3, TMEM170B, ERC2, GTPBP1, PAX2, TFDP2, ZFAND5, CHD5, LRRC58, BICDL1, TAOK1, FOXK1, VAV2, CBX5, KRAS, TRAF3, STRN, DEDD, TSPAN9, BCL2, GPC6, OSTM1,
ILDR2, AGO1, UTP25, SESN2, STRBP, KCNE4, KMT2A, NFIC, CLSPN, IL36RN, CLEC16A, PRELP, NUCB1, SPRY3, FHDC1, FRS2, NMNAT2, ACACA, ZC3H12B, KPNA1, PGM2L1, TRAF6, AGFG2, ANKRD33B, CEP350,
PRTG, CACNA1E, PTGR3, KMT2D, TNPO1, LDLRAD4, CLASP1, KCNJ2, NECTIN2, YIPF6, ZNF652, FOXP2, TET3, MLLT6, ZNF629, AMMECR1L, NEURL1B, TSC1, CTDSP2, RLIM, PHF21A, ARHGAP26, EIF5A2, TRIM2, LPP,
HTR2C, ANKRD40, SUSD6, DLGAP2, ONECUT2, NDOR1, ATXN7L3B, MRAS, FIGNL2, SGCD, FMNL3, CDK6

Gene set: hsa-miR-15a
microRNA 15a. microRNAs (miRNAs) are short (20-24 nt) non-coding RNAs that are involved in post-transcriptional regulation of gene expression in multicellular organisms by affecting both the stability and translation of mRNAs. miRNAs are transcribed by RNA polymerase II as part of capped and polyadenylated primary transcripts (pri-miRNAs) that can be either protein-coding or non-coding. The primary transcript is cleaved by the Drosha ribonuclease III enzyme to produce an approximately 70-nt stem-loop precursor miRNA (pre-miRNA), which is further cleaved by the cytoplasmic Dicer ribonuclease to generate the mature miRNA and antisense miRNA star (miRNA*) products. The mature miRNA is incorporated into a RNA-induced silencing complex (RISC), which recognizes target mRNAs through imperfect base pairing with the miRNA and most commonly results in translational inhibition or destabilization of the target mRNA. The RefSeq represents the predicted microRNA stem-loop. [provided by RefSeq, Sep 2009] (NCBI Entrez Gene Database, 406948)
Link: http://www.targetscan.org/cgi-bin/targetscan/vert_70/targetscan.cgi?mirg=hsa-miR-15a
